Organism: Mus musculus
Source: CellMarker 2.0
Tissue: Gut
Condition: normal

Marker genes (8):
- Mmp13 (matrix metallopeptidase 13): experiment (PMID 33031383)
- Dna1l3: experiment (PMID 33031383)
- Gpr31b (G protein-coupled receptor 31, D17Leh66b region): experiment (PMID 33031383)
- Fgl2 (fibrinogen-like protein 2): experiment (PMID 33031383)
- Pgf (placental growth factor): experiment (PMID 33031383)
- Ocstamp (osteoclast stimulatory transmembrane protein): experiment (PMID 33031383)
- Hes1 (hes family bHLH transcription factor 1): experiment (PMID 33031383)
- Tlr12 (toll-like receptor 12): experiment (PMID 33031383)

Cell type: Macrophage, Gut
Cell Ontology: CL:0000235
Papers: Network analysis of transcriptomic diversity amongst resident tissue macrophages and dendritic cells in the mouse mononuclear phagocyte system. PLoS biology 2020 (PMID 33031383)
